KYSE-30
Homo sapiens, Enrichr library DepMap WG CRISPR Screens Broad CellLines 2019

Set type: genes whose CRISPR knockout reduces the fitness of a cancer cell line
Resource: https://depmap.org/

Genes (329):
TAF12, ARHGEF11, SOX10, STT3A, PIGH, MRPL22, CEP152, KRAS, UGP2, FANCM, ABT1, LIN54, CDK4, HRAS, DAXX, CDC25A, FLII, RNF123, USP18, MRPL23, MRPL44, RNASEH2A, SSB, PRAMEF17, ACACA,
TADA1, FBN3, PXN, PRODH2, TEKT2, TWF1, WASHC5, PIGM, ZNF511, CERS2, ALG8, DNAJB6, UBA6, TEAD1, CCNC, INS, PGM3, RHEB, PIK3CA, CARS2, MAEA, NHEJ1, OST4, ZNF74, FANCL,
PDS5B, HCRTR1, ERBB2, DCPS, FBXO28, DNM1, PPME1, SLC39A10, WBP1L, SYT5, DNAAF5, SLC35E2A, RFFL, MTERF4, NSUN4, JUNB, ATG2A, COX11, HIKESHI, HLA-F, MEN1, PIP5K1A, LEFTY1, OPA1, BAZ1B,
SLX9, CTAGE9, FOXM1, RAD51B, TAF5L, H2BC3, PPP1CC, E2F3, SULT2B1, S100A11, LIMS1, TMEM82, PTP4A2, ATIC, SLC4A7, LIG1, B3GNT5, UMPS, GPAT2, KRT6A, DPH5, C3orf38, RBX1, NSMCE4A, WDR83,
RAB10, GFPT1, EXOC2, RBM4, MRPL1, TEAD3, SEPTIN14, KRTAP5-9, SIMC1, WDTC1, RAB7A, RFWD3, ZNF335, YPEL1, ARHGEF7, PHKG1, CIT, BTBD9, PRP4K, FANCA, VOPP1, EIF4E2, OR1E2, NUFIP1, PSMD9,
LCN10, AKIRIN1, KRTAP5-2, GTF2H2, HAPLN2, SUPT20H, GATC, VCPIP1, DPH1, SREBF1, SLC2A1, PCNX3, STX4, TAF3, ZNF133, H2BC15, DHX35, UPF3A, UBE2C, SLC4A5, TEF, FRG1, BTAF1, PABIR1, PDS5A,
GPHRA, DERL2, UBE2T, ARF6, FANCC, SP2, KNTC1, C8orf33, H2AC7, KRTAP4-7, COA6, IPO5, RPIA, WRAP53, RBM18, PF4, FANCF, KLF5, LIG3, EPC1, KCTD10, SNRPB2, KCNJ12, TRMT6, FANCG,
SNAP29, UBE4B, CAD, NBPF15, TPM4, OSBP, RAC3, MTX2, ZNF506, NME6, COMMD8, TM7SF2, DYNLT1, FOSL1, CYP27B1, TFAP4, H2BC10, DPF2, UTP6, H1-4, DNMT1, PEF1, PDCD6IP, RPUSD4, CPAMD8,
RREB1, GGNBP2, UAP1, KIF20A, TRIM37, EGFR, WDR59, PMM2, WDR48, RSU1, FANCD2, TRIR, WDR54, COX19, PSG8, TRPV2, PCSK9, CERCAM, BRIP1, PIGO, WWTR1, CHRNG, CR1L, TRMT61A, TRIM49C,
FANCI, TBC1D28, LST1, VPS4B, H2AC18, DIDO1, TAF6L, PSPH, TIMM17A, SFR1, RRAGC, FIS1, GIGYF2, LAMTOR1, MACROH2A2, PRAMEF5, MAP1LC3B, UQCC1, ATXN7L3, SRD5A3, LIN37, TADA2B, FAAP100, HK2, GPATCH1,
TNS3, MED25, CAND1, MRPL46, CAPRIN1, CHCHD3, KIF2C, CRAMP1, EAF1, CARM1, ERBB3, IQCC, EPC2, ANKRD17, SCAF8, TRNAU1AP, UQCC2, KIF1A, FDX2, SLBP, CYB5B, IDH3A, RNASET2, EIF3J, DHX29,
TAF4, POTEI, H2BC12, EFR3A, CCDC6, PRMT7, PDZK1IP1, CSH2, ITGA4, TBP, POM121L12, KRTCAP2, LAIR1, MRPL37, DDN, NUP50, UBE2S, CSDE1, PFDN4, GSC2, TP53BP1, BIRC6, STT3B, DCAF4, DCAF15,
CEACAM16, SSR2, PARN, ERCC4, OGDH, CFB, TMEM165, CTC1, TXN2, CSNK2A1, MRPS2, CCDC144A, MED24, EGLN2, OBSL1, PRPF39, CEACAM6, GANAB, CDK12, GRHL2, STN1, LCN8, TGFBR1, YME1L1, CWF19L1,
SMARCA4, RRAGA, ILK, RFK
